Apoptosis suppressors, FerrDb: gene and evidence
Organism: Homo sapiens
Each line gives the evidence, then the gene.

GOBP: negative regulation of apoptotic process [QARS1 inhibits Apoptosis; go] -> QARS1
GOBP: negative regulation of apoptotic process [GATA1 inhibits Apoptosis; go] -> GATA1
GOBP: negative regulation of apoptotic process [THAP11 inhibits Apoptosis; go] -> THAP11
GOBP: negative regulation of apoptotic process [MUC1 inhibits Apoptosis; go] -> MUC1
GOBP: negative regulation of apoptotic process [RAG1 inhibits Apoptosis; go] -> RAG1
GOBP: negative regulation of apoptotic process [RPS6 inhibits Apoptosis; go] -> RPS6
GOBP: negative regulation of apoptotic process [ST6GAL1 inhibits Apoptosis; go] -> ST6GAL1
GOBP: negative regulation of apoptotic process [IL31RA inhibits Apoptosis; go] -> IL31RA
GOBP: negative regulation of apoptotic process [BIRC7 inhibits Apoptosis; go] -> BIRC7
GOBP: negative regulation of apoptotic process [ARAF inhibits Apoptosis; go] -> ARAF
GOBP: negative regulation of apoptotic process [EYA4 inhibits Apoptosis; go] -> EYA4
GOBP: negative regulation of apoptotic process [ING2 inhibits Apoptosis; go] -> ING2
GOBP: negative regulation of apoptotic process [GBE1 inhibits Apoptosis; go] -> GBE1
GOBP: negative regulation of apoptotic process [CLDN7 inhibits Apoptosis; go] -> CLDN7
GOBP: negative regulation of apoptotic process [KLHL20 inhibits Apoptosis; go] -> KLHL20
GOBP: negative regulation of apoptotic process [APIP inhibits Apoptosis; go] -> APIP
GOBP: negative regulation of apoptotic process [BAG4 inhibits Apoptosis; go] -> BAG4
GOBP: negative regulation of apoptotic process [ZC3H12A inhibits Apoptosis; go] -> ZC3H12A
GOBP: negative regulation of apoptotic process [ATF5 inhibits Apoptosis; go] -> ATF5
GOBP: negative regulation of apoptotic process [IHH inhibits Apoptosis; go] -> IHH
GOBP: negative regulation of apoptotic process [SFRP2 inhibits Apoptosis; go] -> SFRP2
GOBP: negative regulation of apoptotic process [VEGFA inhibits Apoptosis; go] -> VEGFA
GOBP: negative regulation of apoptotic process [PSEN1 inhibits Apoptosis; go] -> PSEN1
GOBP: negative regulation of apoptotic process [CLN8 inhibits Apoptosis; go] -> CLN8
GOBP: negative regulation of apoptotic process [HMGN5 inhibits Apoptosis; go] -> HMGN5
